# SBK1 (SH3 domain binding kinase 1)

Organism: Homo sapiens
Source: KEA3, prePPI library
Content: binding partners predicted by PrePPI

Interacting proteins (232):
AAK1, ABI1, ABL1, ABL2, ACVR1B, AKT1, AKT2, APLP1, APP, ARX, ATM, AXIN1, BCL2, BCR, BDKRB2, BRSK2, BTK, CAD, CAMK1, CAMK2A, CAMK2B, CAMK2D, CAMK4, CAMKK1, CAMKK2,
CASK, CAV1, CCND1, CD44, CDK1, CDK2, CDK3, CDK5, CDK5R1, CDK5R2, CELSR1, CHEK1, CHRNB2, CIT, CLK1, CNKSR3, CRIPTO, CSK, CSNK1D, CSNK1E, CSNK2A1, CTNNB1, DAPK3, DCLK1, DOCK7,
DYRK1A, EGFR, EMX1, EN1, EN2, EP300, EPHA1, EPHA10, EPHA8, EPHB2, ERBB2, ERBB3, ERBB4, FCHSD1, FES, FYN, GALNT1, GALNT2, GALNT3, GBX2, GNAO1, GRK1, GRK2, GRK5, GSK3A,
GSK3B, HDAC2, HDAC4, HIPK3, HRH3, IGF1R, IL11, ILK, INPP5J, INPP5K, INPPL1, INSR, IRAK1, IRS1, IRS2, ITK, JAK1, JAK2, JAK3, KALRN, KIT, KSR2, LATS1, LATS2, LCK,
LHX1, LHX5, LIMK1, LRRK2, LTK, LYN, MAP2, MAP2K7, MAP3K1, MAP3K10, MAP3K12, MAP3K3, MAP3K4, MAP3K5, MAP3K7, MAP3K8, MAP4K1, MAP4K2, MAPK11, MAPK15, MAPK8, MAPK8IP1, MAPK8IP3, MAPKAPK2, MAPKAPK5,
MARK2, MARK4, MAST1, MATK, MBOAT4, MIF, MKNK2, MLXIPL, MOS, MTOR, MYLK, MYO16, NCOR2, NEK9, NHLH1, NLK, NOTCH1, NOTCH3, OBSCN, OSM, PACSIN2, PACSIN3, PAK1, PAK2, PAK3,
PAK4, PAK5, PDGFRA, PDGFRB, PDPK1, PHKG2, PINK1, PKN1, PLK1, PLS3, PNCK, POU6F1, PPM1G, PRKAA1, PRKAA2, PRKACA, PRKACB, PRKAG2, PRKAR1B, PRKAR2A, PRKAR2B, PRKCA, PRKCB, PRKCD, PRKCE,
PRKCG, PRKCQ, PRKCZ, PRKD1, PRKDC, PTK2, PTK2B, RET, ROCK1, RPS6KA1, RPS6KA2, RPS6KA3, RPS6KA4, RPS6KA5, RPS6KA6, SALL3, SHC3, SIRT1, SMAD7, SOCS1, SOX11, SOX2, SPEG, SRC, SRPK2,
STAT1, STK11, STK25, STK32C, STK4, SYK, TAF1, TEC, TESK1, TGFB1, TGFBR1, TGFBR2, TLX1, TNK2, TNKS, TP53, TRAF2, TRIB3, TRIP10, TSSK1B, TSSK6, TTBK1, UHMK1, ULK1, ULK2,
WNK2, YWHAE, YWHAQ, YWHAZ, ZAP70, ZIC2, ZIC5
